Organism: Homo sapiens
Source: Rat Genome Database disease ontology annotations
Evidence codes: EXP inferred from experiment; IAGP association of genotype and phenotype; ISO sequence orthology; ISS sequence or structural similarity

Genes annotated directly (2):
- COL2A1 (collagen type II alpha 1 chain): EXP from CTD; IAGP from ClinVar; IAGP from OMIM; 20 more
- HAPLN1 (hyaluronan and proteoglycan link protein 1): ISS from MouseDO

Disease: spondyloepiphyseal dysplasia congenita
A spondyloepiphyseal dysplasia characterized by disproportionate short stature (short trunk), abnormal epiphyses, and flattened vertebral bodies that has material basis in heterozygous mutation in the COL2A1 gene on chromosome 12q13.11.
Identifier: DOID:14789
Synonyms: SEDC; SED congenita; SED, congenital type; Spondyloepiphyseal dysplasia, congenital type; SPONDYLOEPIPHYSEAL DYSPLASIA TARDA, X-LINKED; SEDT
Parent terms: is a autosomal dominant disease; is a spondyloepiphyseal dysplasia
